# calcium-dependent carbohydrate binding

Organism: Bos taurus
Source: Gene Ontology annotations
Aspect: molecular function
Evidence codes: IEA electronic annotation; ISS sequence or structural similarity

Binding to a carbohydrate in the presence of calcium.

Genes annotated directly (1):
- COLEC11 (collectin subfamily member 11): enables, ISS; IEA

Identifier: GO:0120153
Parent terms: is a carbohydrate binding
